inositol diphosphate tetrakisphosphate diphosphatase activity
Mus musculus, Gene Ontology annotations

Catalysis of the reaction: diphospho-1D-myo-inositol tetrakisphosphate + H2O = 1D-myo-inositol pentakisphosphate + phosphate.

Identifier: GO:0052840
Parent terms: is a diphosphoinositol-polyphosphate diphosphatase activity
Child terms with annotated genes: inositol-5-diphosphate-1,3,4,6-tetrakisphosphate diphosphatase activity (1)
Aspect: molecular function
Evidence codes: IEA electronic annotation; ISO sequence orthology; ISS sequence or structural similarity

Genes annotated directly (1):
- Nudt3 (nudix hydrolase 3): enables, ISS; IEA; ISO

Further genes annotated to more specific terms (1):
- Nudt4 (nudix hydrolase 4)
